GO term: mitochondrial promoter sequence-specific DNA binding
Species: Sus scrofa
Database: Gene Ontology annotations
Description: Binding to a DNA region that controls the transcription of the mitochondrial DNA.
Identifier: GO:0001018
Parent terms: is a transcription cis-regulatory region binding
Aspect: molecular function
Evidence codes: IEA electronic annotation; ISS sequence or structural similarity

Genes annotated directly (2):
- LONP1 (lon peptidase 1, mitochondrial): enables, IEA
- TFAM (transcription factor A, mitochondrial): enables, ISS; IEA
